# sulfur carrier activity

Organism: Bos taurus
Source: Gene Ontology annotations
Aspect: molecular function
Evidence codes: IEA electronic annotation

Covalently binding to sulfur and delivering it to an acceptor molecule.

Genes annotated directly (1):
- NFS1 (NFS1 cysteine desulfurase): enables, IEA

Identifier: GO:0097163
Parent terms: is a molecular carrier activity
